# gallbladder cancer

Organism: Homo sapiens
Source: Alliance of Genome Resources disease annotations
Evidence codes: IAGP association of genotype and phenotype; IEP expression pattern

A biliary tract cancer that is located in the gallbladder.

Associated genes (19):
- APC (APC regulator of Wnt signaling pathway): implicated, IAGP PMID:26715268
- GLI1 (GLI family zinc finger 1): implicated, IAGP PMID:26715268
- CCR5 (C-C motif chemokine receptor 5): implicated, IAGP PMID:18405329
- CYP17A1 (cytochrome P450 family 17 subfamily A member 1): implicated, IAGP PMID:16381022
- RBP4 (retinol binding protein 4): marker, IEP PMID:37273108
- LRP1B (LDL receptor related protein 1B): implicated, IAGP PMID:32898339
- KEAP1 (kelch like ECH associated protein 1): implicated, IAGP PMID:18692501
- RICTOR (RPTOR independent companion of MTOR complex 2): implicated, IAGP PMID:24508317
- CALR (calreticulin): marker, IEP PMID:33591948
- APOB (apolipoprotein B): implicated, IAGP PMID:20082485; IAGP PMID:17696941
- JUNB (JunB proto-oncogene, AP-1 transcription factor subunit): marker, IEP PMID:26318166
- EGF (epidermal growth factor): marker, IEP PMID:8093356 | implicated, IAGP PMID:18571008
- GSTM1 (glutathione S-transferase mu 1): marker, IEP PMID:26925680
- CYP1A1 (cytochrome P450 family 1 subfamily A member 1): implicated, IAGP PMID:18287863; IAGP PMID:18990008
- DPYD (dihydropyrimidine dehydrogenase): marker, IEP PMID:16619549
- APOE (apolipoprotein E): implicated, IAGP PMID:18296645
- BUB1B (BUB1 mitotic checkpoint serine/threonine kinase B): marker, IEP PMID:18497548
- XRCC1 (X-ray repair cross complementing 1): implicated, IAGP PMID:19266243
- AXIN2 (axin 2): implicated, IAGP PMID:26715268

Further genes annotated to more specific terms (21):
- ABO (ABO, alpha 1-3-N-acetylgalactosaminyltransferase and alpha 1-3-galactosyltransferase)
- ACE (angiotensin I converting enzyme)
- ACTR3 (actin related protein 3)
- ANTXR1 (ANTXR cell adhesion molecule 1)
- BIRC3 (baculoviral IAP repeat containing 3)
- CDK1 (cyclin dependent kinase 1)
- CFL1 (cofilin 1)
- CLPTM1L (CLPTM1 like)
- DDR2 (discoidin domain receptor tyrosine kinase 2)
- GPX3 (glutathione peroxidase 3)
- IFITM1 (interferon induced transmembrane protein 1)
- IL10 (interleukin 10)
- MIR155 (microRNA 155)
- MTUS1 (microtubule associated scaffold protein 1)
- PTCH1 (patched 1)
- RAC1 (Rac family small GTPase 1)
- TERT (telomerase reverse transcriptase)
- TGFA (transforming growth factor alpha)
- TJP1 (tight junction protein 1)
- TYMP (thymidine phosphorylase)
- UBR5 (ubiquitin protein ligase E3 component n-recognin 5)

Identifier: DOID:3121
Synonyms: cancer of gallbladder; gallbladder Ca; gall bladder cancer; gall bladder cancers; gallbladder cancers; localized malignant gallbladder neoplasm
Parent terms: is a biliary tract cancer; is a Gallbladder Neoplasms
Child terms with annotated genes: gallbladder carcinoma (21)
